Relations of Homo sapiens CASKIN1 in curated interaction databases, through Pathway Commons

CASKIN1 interacts with ALK (IntAct) [PMID 14968112]; CASK (IntAct/DIP) [PMID 21763699, 22153505]; EZH2 (BioGRID) [PMID 36517590]; HIF1AN (IntAct/BioGRID) [PMID 26972000, 28514442, 33961781]; MAPT (IntAct) [PMID 35063084]; NPM1 (IntAct/BioGRID) [PMID 14968112]; PTPN2 (BioGRID) [PMID 27432908]; RARA (BioGRID) [PMID 14968112]; TOP3B (BioGRID) [PMID 35748872].